# negative regulation of myotube differentiation

Organism: Sus scrofa
Source: Gene Ontology annotations
Aspect: biological process
Evidence codes: IEA electronic annotation

Any process that decreases the frequency, rate or extent of myotube differentiation. Myotube differentiation is the process in which a relatively unspecialized cell acquires specialized features of a myotube cell. Myotubes are multinucleated cells that are formed when proliferating myoblasts exit the cell cycle, differentiate and fuse.

Genes annotated directly: involved in, IEA (7):
- NOTCH1 (notch receptor 1)
- NKX2-5 (NK2 homeobox 5)
- HDAC5 (histone deacetylase 5)
- CCN3 (cellular communication network factor 3)
- RPL3L (ribosomal protein L3 like)
- BHLHE41 (basic helix-loop-helix family member e41)
- BHLHA15 (basic helix-loop-helix family member a15)

Identifier: GO:0010832
Parent terms: is a regulation of myotube differentiation; is a negative regulation of striated muscle cell differentiation
Regulates: negatively regulates myotube differentiation
